Organism: Mus musculus
Source: miEAA, miRPathDB GO Biological process mature

microRNAs (1):
mmu-miR-615-5p

microRNA set: protein targeting
